PMC7585942-mmc5.xlsx-RBM10 OE upregulated-Supplementary Table S5 RBM10-mediated Gene Expression Changes In BEAS-2B And PC9 Cells Cutoff P 0 05 log2FoldChange 1 KD Knockdown OE Overexpression AR
Homo sapiens, Enrichr library Rummagene transcription factors

Study: PMC7585942
Set type: gene sets mined from supplementary tables of open-access papers
Resource: https://rummagene.com/

Genes (206):
ALPI, SLITRK6, TP53INP1, AMY2B, SLC22A5, IL1RN, NR4A2, SCEL, B3GALT4, DCAF4, CD24, NNAT, MYOM1, AMY2A, CALCOCO1, ATOSA, CBLB, YPEL2, AMPD1, RAB30, CEACAM1, ARHGEF37, BDNF, CEACAM6, SYT2,
NLRP10, MEGF11, MUC20, TMPPE, CRISP3, GLRX, SLC2A14, EPHA4, GPR146, A1CF, SLC2A3, KRT9, AMY1A, KCNJ18, GADD45B, SLC16A4, STX19, BTN2A1, CCN2, NR4A3, CD55, KLF9, BTN2A2, GABARAPL3, TTC17,
LMO7, RETREG1, FSTL3, TSSK3, SAT1, MAP2, DEPP1, FAT4, PROX2, RORA, SLC25A18, STC1, MMP24, LIPH, ZFYVE1, NUTM2F, LEKR1, ZNF608, HES2, ATF3, PLCXD3, PSG1, CCNG2, TUBB1, PDE5A,
PTPRH, GRHL3, STEAP4, PCDH7, KRT16, PTBP2, BTN2A3P, TIAM2, FOSB, APOBR, ANXA1, DCAF4L1, TTC9, SERPINB7, LY6G6C, SLC60A1, TCP11L2, KCNJ12, RNPC3, CEACAM5, CPVL, INHA, TSPYL4, FRZB, H2AC18,
TCAF2C, AGR2, EYA1, STON1-GTF2A1L, STON1, FNDC7, SPRR3, FXYD3, HNMT, NUTM2B, WNT2B, FILIP1L, SELENOP, AQP3, FAXDC2, NDRG1, NLGN3, CREBRF, PIK3IP1, RHOV, ISLR, VTCN1, ANKRD34A, AXIN2, NATD1,
DNM3, NUTM2A, AKAP3, PSG9, ARID5B, PCDHGA10, GABARAPL1, SMN2, PSG6, MYH10, HBP1, PLLP, AMY1C, DOCK8, VAV3, NUTM2E, SPDYA, CITED2, TMPRSS11F, PSG3, PRPF39, GPNMB, SMN1, PNRC1, GNAL,
ZNF365, RASSF6, CTSO, SERINC1, ALPG, MMRN2, TENT5C, RAB6B, GBP3, OLFML1, LSMEM2, PDZK1P1, LBH, TENT5A, FAM43A, CEACAM7, NUTM2D, CMYA5, ALPP, PSG7, NLRC4, YPEL5, PRR15L, FAT3, TNXA,
RHBDD2, FOS, SLC7A7, VGLL3, PDZK1, SYNPO, GBP2, ETFBKMT, MYPN, TMEM139, SORBS2, TCAF2, TOB1, NUTM2G, ZFP57, TRIM34, RBM10, H2AC19, AMY1B, IQCN, SLC2A12, GBP1, MUC16, PSG4, TNXB,
AHNAK2, CLEC7A, KLHL24, PKD1L2, DCAF4L2, PSG8
